NAD-dependent protein lysine delactylase activity
Homo sapiens, Gene Ontology annotations

Catalysis of the reaction: H2O + N6-lactoyl-L-lysyl-[protein] + NAD = L-lysyl-[protein] + nicotinamide +2''-O-lactoyl-ADP-D-ribose, transfering a lactoyl group attached to a lysine residue in a protein to NAD.

Identifier: GO:0141208
Parent terms: is a NAD-dependent protein lysine deacetylase activity
Aspect: molecular function
Evidence codes: IDA direct assay; IEA electronic annotation

Genes annotated directly (2):
- SIRT1 (sirtuin 1): enables, IDA (has input TEAD1; has input YAP1) PMID:38512451; IEA
- SIRT3 (sirtuin 3): enables, IDA (has input CCNE2) PMID:36896611; IDA (has input UniProtKB:P62805) PMID:37720100; IEA
